protein dimerization activity
Mus musculus, miEAA, miRPathDB GO Molecular function mature

microRNAs (6):
- mmu-miR-133b-3p
- mmu-miR-151-5p
- mmu-miR-1968-5p
- mmu-miR-27a-5p
- mmu-miR-486b-5p
- mmu-miR-673-3p
